Organism: Mus musculus
Source: Alliance of Genome Resources curated wild-type expression
Aspect: anatomical structure

Genes expressed here (57):
- Adam8 (a disintegrin and metallopeptidase domain 8): (TS19, RNA in situ) PMID:15580619
- Alk (anaplastic lymphoma kinase): (TS19, immunohistochemistry) PMID:16458083
- Cdh11 (cadherin 11): (TS18, RNA in situ) PMID:9675053; (TS19, RNA in situ) PMID:9675053
- Daam1 (dishevelled associated activator of morphogenesis 1): (TS19, RNA in situ) PMID:15464228
- Dach1 (dachshund family transcription factor 1): (TS19, RNA in situ) PMID:9651501
- Dll1 (delta like canonical Notch ligand 1): (TS19, RNA in situ) PMID:14529612
- Ebf1 (early B cell factor 1): (TS18, RNA in situ) PMID:9389446; (TS19, RNA in situ) PMID:9389446
- Ebf2 (early B cell factor 2): (TS18, RNA in situ) PMID:9389446; (TS19, RNA in situ) PMID:9389446
- Ebf3 (early B cell factor 3): (TS18, RNA in situ) PMID:9389446
- Elavl3 (ELAV like RNA binding protein 3): (TS19, immunohistochemistry) PMID:19433083
- Elavl4 (ELAV like RNA binding protein 4): (TS19, immunohistochemistry) PMID:19433083
- Epha4 (Eph receptor A4): (TS19, RNA in situ) PMID:10887087
- Fyn (Fyn proto-oncogene, Src family tyrosine kinase): (TS19, knock-in reporter) PMID:8058305
- Fzd3 (frizzled class receptor 3): (TS19, RNA in situ) PMID:18364260
- Gad1 (glutamate decarboxylase 1): (TS18, immunohistochemistry) PMID:23044470
- Gad2 (glutamic acid decarboxylase 2): (TS18, immunohistochemistry) PMID:23044470
- Gbx2 (gastrulation brain homeobox 2): (TS19, RNA in situ) PMID:8601031
- Gdf11 (growth differentiation factor 11): (TS19, RNA in situ) PMID:10075854
- Gprin1 (G protein-regulated inducer of neurite outgrowth 1): (TS18, RNA in situ) PMID:18729205
- Hdac2 (histone deacetylase 2): (TS19, RNA in situ) PMID:20979029
- Hoxc8 (homeobox C8): (TS19, immunohistochemistry) PMID:1971213; (TS19, immunohistochemistry) PMID:9723177
- Isl1 (ISL1 transcription factor, LIM/homeodomain): (TS19, immunohistochemistry) PMID:10075844
- Isl2 (insulin related protein 2 (islet 2)): (TS19, immunohistochemistry) PMID:10075844
- Lhx2 (LIM homeobox protein 2): (TS19, immunohistochemistry) PMID:35247020
- Lhx9 (LIM homeobox protein 9): (TS19, RNA in situ) PMID:35247020; (TS19, immunohistochemistry) PMID:35247020
- Maged1 (MAGE family member D1): (TS18, RNA in situ) PMID:12204258
- Magi2 (membrane associated guanylate kinase, WW and PDZ domain containing 2): (TS19, RNA in situ) PMID:14529612
- Mapk8ip3 (mitogen-activated protein kinase 8 interacting protein 3): (TS18, immunohistochemistry) PMID:11274738
- Meis2 (Meis homeobox 2): (TS19, RNA in situ) PMID:9337137
- Mmp17 (matrix metallopeptidase 17): (TS19, knock-in reporter) PMID:28926609
- Mtss1 (MTSS I-BAR domain containing 1): (TS19, RNA in situ) PMID:12482861
- Myt1 (myelin transcription factor 1): (TS19, RNA in situ) PMID:12351189
- Neo1 (neogenin): (TS19, RNA in situ) PMID:9441666
- Nexmif (neurite extension and migration factor): (TS19, RNA in situ) PMID:19524067
- Nf1 (neurofibromin 1): (TS18, immunohistochemistry) PMID:8314000
- Ngfr (nerve growth factor receptor (TNFR superfamily, member 16)): (TS19, immunohistochemistry) PMID:9895316
- Nr2f1 (nuclear receptor subfamily 2, group F, member 1): (TS19, RNA in situ) PMID:7947324
- Nrcam (neuronal cell adhesion molecule): (TS19, immunohistochemistry) PMID:11329126
- Ntrk2 (neurotrophic tyrosine kinase, receptor, type 2): (TS19, RNA in situ) PMID:8223273
- Ntrk3 (neurotrophic tyrosine kinase, receptor, type 3): (TS19, RNA in situ) PMID:8223273
- Olig3 (oligodendrocyte transcription factor 3): (TS19, RNA in situ) PMID:16145668
- Panx1 (pannexin 1): (TS19, RNA in situ) PMID:26453396
- Pomt1 (protein-O-mannosyltransferase 1): (TS18, RNA in situ) PMID:15383666
- Prdm12 (PR domain containing 12): (TS19, RNA in situ) PMID:19050759
- Prdm8 (PR domain containing 8): (TS19, RNA in situ) PMID:19050759
- Prkn (parkin RBR E3 ubiquitin protein ligase): (TS18, immunohistochemistry) PMID:11675120
- Rcor2 (REST corepressor 2): (TS19, RNA in situ) PMID:10734093
- Sin3a (SIN3 transcription regulator family member A): (TS19, RNA in situ) PMID:10734093
- Slc17a5 (solute carrier family 17 (anion/sugar transporter), member 5): (TS19, immunohistochemistry) PMID:16023578
- Slc6a5 (solute carrier family 6 (neurotransmitter transporter, glycine), member 5): (TS19, RNA in situ) PMID:7891186
- Slitrk1 (SLIT and NTRK-like family, member 1): (TS19, RNA in situ) PMID:14550773
- Spire2 (spire type actin nucleation factor 2): (TS19, RNA in situ) PMID:20723621
- Spred2 (sprouty-related EVH1 domain containing 2): (TS19, knock-in reporter) PMID:20882678
- Ttc3 (tetratricopeptide repeat domain 3): (TS19, RNA in situ) PMID:10473140; (TS18, RNA in situ) PMID:10473140
- Tubb3 (tubulin, beta 3 class III): (TS19, RNA in situ) PMID:19050759
- Vangl2 (VANGL planar cell polarity 2): (TS19, immunohistochemistry) PMID:16962386
- Wt1 (WT1 transcription factor): (TS18, RNA in situ) PMID:8382938

Further genes annotated to more specific terms (54):
Slitrk2, Zfp704, Plxdc2, Tbx20, Gtf2ird1, Hoxa11, Cux2, Cdh6, Ntf3, Grk2, Dync1i2, Mbp, Vav2, Hdgfl3, Lhx1, Robo1, Lmo4, Irx5, Gata3, Vav3, Lrrtm3, Irx1, Dag1, Dtna, Dixdc1,
Adam19, Sox10, Islr2, Irx3, Slit3, Hs6st2, Dbx1, P2rx3, Ctnna2, Sema3c, Slit2, Vsx2, Dll4, Cntn2, Nrg1, Sema3a, Nrp1, Stam2, Mnx1, Nrp2, Rock2, Irx2, Hopx, Nkx6-2, Pax2,
Lhx3, Spire1, Mcc, Sema6a

Structure: neural tube mantle layer
Identifier: EMAPA:17148
Parent terms: part of neural tube lateral wall
Child terms with annotated genes: neural tube alar columns (15); neural tube basal columns (63)
